# replicative cell aging (GO:0001302)

Organism: Saccharomyces cerevisiae
Source: YeastEnrichr library GO Biological Process 2018
Set type: genes annotated to a Gene Ontology biological process

Genes (41):
ACS2 RPD3 ZDS1 LAC1 GPA2 RAS2 PHB1 AAT1 TSA1 HXK2 SIT4 RAS1 DNA2 MSN2 LAG2 SOD2 AFG3 MDH1 MSN4 CDC25 SIR2 PHB2 SIP2 NPT1 SNF1
PGA3 LAG1 RAD27 GPR1 ZDS2 SCH9 EST2 SGS1 GUT2 CTF4 NMT1 FOB1 PNC1 SNF4 PEX6 DNL4
